# BARX2 human tf ARCHS4 coexpression

Organism: Homo sapiens
Source: Enrichr library ARCHS4 TFs Coexp
Set type: genes whose expression correlates most with the named gene across public RNA-seq samples
Resource: http://amp.pharm.mssm.edu/archs4

Genes (299):
A2ML1, AARD, ACTL7B, ALDH3B2, ALOXE3, ALS2CL, ANXA8L1, AQP3, ARHGAP8, ATG9B, ATP6V1B1, AWAT2, B3GNT3, BICDL2, BNIPL, C15orf62, C1orf116, C6orf132, CALML3, CAPNS2, CASP14, CBLC, CCDC120, CCDC27, CDC42BPG,
CDC50B, CDH1, CDSN, CERS3, CHMP4C, CKMT1A, CLDN4, CLDN7, CNFN, CRABP2, CRCT1, CRNN, CRYBG2, CST6, CSTA, CSTB, CWH43, CXCL14, CYP4F22, CYSRT1, DENND2C, DMKN, DNASE1L2, DSC2, DSC3,
DSG3, DSP, DUOXA1, ECM1, EFNA1, EHF, ELF3, ELOVL3, EMP1, ENDOU, EPN3, EPPK1, EPS8L1, EPS8L2, ERN1, ESRP1, ESRP2, EVPL, EVPLL, EXD3, FABP9, FAM25A, FAM3B, FAM3D, FOXN1,
FUT3, FUT6, FXYD3, GBP6, GGT6, GJB2, GJB3, GJB6, GLTP, GPRC5D, GREP1, GRHL1, GRHL2, GRHL3, GSDMA, HOOK1, HR, HS3ST6, IGLC1, IGLL5, IGLV2-11, IGLV2-14, IGSF9, IL17RE, IL22RA1,
IL34, IL36A, IL36RN, INAVA, IQANK1, IRF6, IRX5, ISG20L2, ITPKC, IVL, JUP, KLF5, KLK10, KLK11, KLK13, KLK8, KPRP, KRT1, KRT13, KRT14, KRT16P1, KRT19, KRT25, KRT27, KRT28,
KRT31, KRT32, KRT33A, KRT33B, KRT35, KRT4, KRT71, KRT74, KRT77, KRT78, KRT79, KRT82, KRT83, KRT85, KRTAP1-1, KRTAP1-3, KRTAP10-10, KRTAP11-1, KRTAP2-1, KRTAP2-2, KRTAP26-1, KRTAP3-1, KRTAP3-2, KRTAP3-3, KRTAP4-1,
KRTAP4-12, KRTAP4-3, KRTAP4-4, KRTAP4-6, KRTAP4-7, KRTAP4-8, KRTAP4-9, KRTAP5-8, KRTAP9-2, KRTAP9-3, KRTAP9-4, KRTAP9-9, LAD1, LAMP5, LGALS7, LGALS7B, LORICRIN, LSR, LY6D, LY6G6C, LYPD2, LYPD3, MAB21L4, MAF, MAL,
MAL2, MANSC1, MAPK13, MPZL2, MUC15, MUC20, MUC21, MYH14, MYO5B, NCCRP1, NECTIN1, NECTIN4, NHSL3, NIPAL1, OBP2B, OVOL1, PADI1, PAK4, PATJ, PAX9, PERP, PGLYRP3, PGLYRP4, PIM2, PITX1,
PKP1, PKP3, PLEKHA7, PLEKHG6, PLEKHH3, PLEKHN1, PM20D1, POF1B, PPL, PPP1R13B, PPP1R13L, PROM2, PRR9, PRSS22, PRSS27, PRSS8, PSAPL1, PSORS1C2, PTK6, PTPN3, PXMP4, RAB25, RAET1L, RAPGEFL1, RHCG,
RHOV, RHPN2, RIPK4, RNF39, RP11-5P22.1, S100A14, SACK1C, SACK1G, SACK1H, SBSN, SCEL, SCNN1B, SCNN1G, SDC1, SDCBP2, SDR16C5, SDR9C7, SEC14L6, SEMA4A, SERPINB13, SFN, SH3RF2, SLURP1, SPINK5, SPINK7,
SPINT1, SPNS2, SPRR1A, SPRR1B, SPRR2A, SPRR2D, SPRR2E, SPRR3, SPRR4, ST14, STAC2, STAP2, SULT2B1, TACSTD2, TCHH, TCHHL1, TFAP2C, TGM1, TGM3, TINCR, TJP3, TM4SF1, TMC4, TMEM184A, TMEM45B,
TMEM54, TMEM79, TMPRSS11A, TMPRSS11B, TMPRSS11D, TMPRSS11E, TMPRSS13, TMPRSS4, TNFRSF17, TRIM29, TTC22, TXNDC11, TXNDC5, VPS37B, VSIG10L, VSIG8, WFDC5, WNT10A, WNT6, WWC1, ZBTB38, ZBTB7C, ZNF185, ZNF750
